Disease: epidermolysis bullosa simplex
Species: Homo sapiens
Database: GenCC gene-disease validity submissions
Identifier: MONDO:0017610

Genes (3):
- KRT14 (keratin 14): definitive (autosomal recessive, G2P) PMID:7526933
- ITGB4 (integrin subunit beta 4): definitive (autosomal dominant, G2P) PMID:12485428
- PLEC (plectin): strong (autosomal dominant, G2P) PMID:11851880; moderate (autosomal recessive, LiferaOmics) PMID:25712130 PMID:32725257
